Organism: Rattus norvegicus
Source: Gene Ontology annotations
Aspect: cellular component
Evidence codes: ISO sequence orthology

Genes annotated directly (1):
- Septin7 (septin 7): located in, ISO

GO term: septin filament array
Arrays of septin filaments, or bars, found in a series of filamentous structures. Such structures have been observed in the prospore membrane during spore formation in S. cerevisiae and in the chlamydospore membrane during chlamydospore formation in C. albicans.
Identifier: GO:0032160
Parent terms: is a septin cytoskeleton; part of cytoskeleton
